Transcription factor: ELF3 (E74 like ETS transcription factor 3)
Organism: Homo sapiens
Source: TFLink, small- and large-scale evidence (part 2 of 4)

Targets, continued:
E2F7, E2F8, E4F1, EAF1, EAF2, EAPP, EARS2, EBAG9, EBF1, EBF4, EBNA1BP2, EBP, EBPL, ECD, ECE1, ECE2, ECH1, ECHDC1, ECHDC2, ECHS1, ECI1, ECI2, ECM1, ECPAS, ECSIT,
ECT2, EDA2R, EDARADD, EDC3, EDC4, EDEM1, EDEM2, EDEM3, EDF1, EDIL3, EDN1, EDN2, EDNRA, EDRF1, EEA1, EED, EEF1A1, EEF1AKMT2, EEF1AKMT3, EEF1AKMT4, EEF1AKMT4-ECE2, EEF1B2, EEF1D, EEF1E1, EEF1E1-BLOC1S5,
EEF1G, EEF2, EEF2K, EEF2KMT, EEFSEC, EEIG1, EEIG2, EEPD1, EFCAB11, EFCAB13, EFCAB14, EFCAB5, EFCAB6, EFCAB7, EFCAB8, EFEMP2, EFHB, EFHC1, EFHD1, EFHD2, EFL1, EFNA1, EFNA3, EFNA4, EFNA5,
EFNB1, EFNB2, EFR3B, EFTUD2, EGF, EGLN1, EGLN2, EGLN3, EGR1, EGR2, EGR3, EHBP1, EHBP1L1, EHD1, EHD2, EHD3, EHD4, EHF, EHHADH, EHMT1, EHMT2, EID1, EID2B, EID3, EIF1,
EIF1AD, EIF1AX, EIF1B, EIF2A, EIF2AK1, EIF2AK2, EIF2AK3, EIF2AK4, EIF2B1, EIF2B2, EIF2B3, EIF2B4, EIF2B5, EIF2D, EIF2S1, EIF2S2, EIF2S3, EIF3A, EIF3B, EIF3D, EIF3E, EIF3F, EIF3G, EIF3H, EIF3I,
EIF3J, EIF3K, EIF3L, EIF3M, EIF4A1, EIF4A2, EIF4A3, EIF4B, EIF4E, EIF4E1B, EIF4E2, EIF4E3, EIF4EBP1, EIF4EBP2, EIF4EBP3, EIF4ENIF1, EIF4G1, EIF4G2, EIF4G3, EIF4H, EIF5, EIF5A, EIF5A2, EIF5B, EIF6,
EIPR1, ELAC1, ELAC2, ELAPOR1, ELAVL1, ELF1, ELF2, ELF3, ELF5, ELFN2, ELK1, ELK3, ELK4, ELL, ELL2, ELL3, ELMO1, ELMO2, ELMO3, ELMOD2, ELMOD3, ELN, ELOA, ELOB, ELOC,
ELOF1, ELOVL1, ELOVL2, ELOVL3, ELOVL5, ELOVL6, ELOVL7, ELP1, ELP2, ELP3, ELP4, ELP5, ELP6, EMB, EMC1, EMC10, EMC2, EMC3, EMC4, EMC6, EMC7, EMC8, EMC9, EME1, EME2,
EMG1, EMID1, EMILIN2, EML1, EML2, EML3, EML4, EML5, EML6, EMP1, EMP2, EMP3, EMSY, EMX1, EN2, ENAH, ENAM, ENC1, ENDOD1, ENDOG, ENDOU, ENDOV, ENGASE, ENHO, ENKD1,
ENKUR, ENO1, ENO2, ENO3, ENO4, ENOPH1, ENOX1, ENOX2, ENPP3, ENPP4, ENPP5, ENPP7, ENSA, ENTPD2, ENTPD5, ENTPD6, ENTPD7, ENTPD8, ENTREP2, ENTREP3, ENY2, EOGT, EOLA1, EOLA2, EOMES,
EP300, EP400, EP400P1, EPAS1, EPB41, EPB41L1, EPB41L2, EPB41L4A, EPB41L4B, EPB41L5, EPC1, EPC2, EPCAM, EPDR1, EPG5, EPGN, EPHA1, EPHA2, EPHA4, EPHA5, EPHB1, EPHB2, EPHB3, EPHB4, EPHB6,
EPHX1, EPHX2, EPHX3, EPM2A, EPM2AIP1, EPN1, EPN3, EPOR, EPPK1, EPRS1, EPS15, EPS15L1, EPS8, EPS8L1, EPS8L2, EPS8L3, EPSTI1, ERAL1, ERAP1, ERAP2, ERBB2, ERBB3, ERBB4, ERBIN, ERC1,
ERC2, ERCC1, ERCC2, ERCC3, ERCC4, ERCC5, ERCC6, ERCC6L, ERCC6L2, ERCC8, EREG, ERF, ERFE, ERG, ERG28, ERGIC1, ERGIC2, ERGIC3, ERH, ERI1, ERI2, ERI3, ERICH1, ERICH3, ERICH4,
ERICH5, ERICH6, ERLEC1, ERLIN1, ERLIN2, ERLN, ERMAP, ERMARD, ERMP1, ERN1, ERO1A, ERO1B, ERP27, ERP29, ERP44, ERRFI1, ERV3-1, ERVFRD-1, ERVK3-1, ERVMER34-1, ESAM, ESCO1, ESCO2, ESF1, ESPL1,
ESPN, ESPNL, ESR2, ESRP1, ESRP2, ESRRA, ESRRG, ESS2, ESYT1, ESYT2, ESYT3, ETAA1, ETF1, ETFA, ETFB, ETFBKMT, ETFDH, ETFRF1, ETHE1, ETNK1, ETNK2, ETNPPL, ETS1, ETS2, ETV1,
ETV2, ETV3, ETV4, ETV5, ETV6, ETV7, EVA1A, EVA1B, EVA1C, EVI2A, EVI2B, EVI5, EVL, EVPL, EVPLL, EWSR1, EXD1, EXD2, EXD3, EXO1, EXOC1, EXOC2, EXOC3, EXOC3L1, EXOC3L4,
EXOC4, EXOC5, EXOC6, EXOC6B, EXOC7, EXOC8, EXOG, EXOSC1, EXOSC2, EXOSC3, EXOSC4, EXOSC5, EXOSC6, EXOSC7, EXOSC8, EXOSC9, EXPH5, EXT1, EXT2, EXTL1, EXTL2, EXTL3, EYA1, EYA2, EYA3,
EYS, EZH1, EZH2, EZR, F10, F11, F11R, F12, F13B, F2, F2R, F2RL1, F2RL2, F3, F5, F7, FA2H, FAABTP, FAAH, FAAH2, FAAP100, FAAP20, FAAP24, FABP3, FABP4,
FABP5, FABP6, FADD, FADS1, FADS2, FADS3, FAF1, FAF2, FAH, FAHD2A, FAIM, FAIM2, FAM107B, FAM110A, FAM110C, FAM111A, FAM114A1, FAM114A2, FAM117A, FAM117B, FAM120A, FAM120AOS, FAM120B, FAM120C, FAM131A,
FAM133B, FAM135B, FAM13A, FAM149A, FAM149B1, FAM151B, FAM156A, FAM161A, FAM161B, FAM162A, FAM167A, FAM168A, FAM169A, FAM171A2, FAM171B, FAM174A, FAM174B, FAM174C, FAM177A1, FAM177B, FAM178B, FAM182B, FAM184A, FAM186A, FAM187A,
FAM193A, FAM193B, FAM199X, FAM204A, FAM20B, FAM20C, FAM216A, FAM217B, FAM218A, FAM219A, FAM219B, FAM220A, FAM221A, FAM222A, FAM227A, FAM227B, FAM228B, FAM229B, FAM234A, FAM237A, FAM241A, FAM241B, FAM24B, FAM32A, FAM3A,
FAM3B, FAM3C, FAM3D, FAM43A, FAM47E, FAM50B, FAM53B, FAM53C, FAM76A, FAM76B, FAM81A, FAM86B1, FAM89B, FAM8A1, FAM91A1, FAM9B, FAN1, FANCA, FANCB, FANCC, FANCD2, FANCD2OS, FANCE, FANCG, FANCI,
FANCL, FANCM, FANK1, FAR2, FARP1, FARP2, FARS2, FARSA, FARSB, FAS, FASN, FASTK, FASTKD1, FASTKD2, FASTKD3, FASTKD4, FASTKD5, FAT1, FAT3, FAT4, FAU, FAXC, FAXDC2, FBF1, FBH1,
FBL, FBLIM1, FBLL1, FBLN1, FBLN7, FBN2, FBN3, FBP1, FBRS, FBRSL1, FBXL12, FBXL13, FBXL14, FBXL16, FBXL17, FBXL19, FBXL2, FBXL20, FBXL4, FBXL5, FBXL6, FBXL8, FBXL9P, FBXO11, FBXO15,
FBXO16, FBXO17, FBXO2, FBXO21, FBXO22, FBXO24, FBXO25, FBXO27, FBXO28, FBXO3, FBXO30, FBXO31, FBXO32, FBXO33, FBXO34, FBXO36, FBXO38, FBXO4, FBXO42, FBXO43, FBXO44, FBXO45, FBXO46, FBXO47, FBXO48,
FBXO6, FBXO7, FBXO8, FBXO9, FBXW11, FBXW2, FBXW4, FBXW7, FBXW8, FBXW9, FCF1, FCGR2A, FCGRT, FCHO1, FCHO2, FCHSD1, FCHSD2, FCMR, FCRL2, FCRL3, FCRLB, FCSK, FDFT1, FDPS, FDX1,
FDX2, FDXACB1, FDXR, FEM1A, FEM1B, FEM1C, FEN1, FER, FER1L5, FERMT1, FERMT2, FERMT3, FERRY3, FES, FEZ1, FEZ2, FEZF1, FFAR2, FFAR4, FGA, FGB, FGD2, FGD3, FGD4, FGD6,
FGF1, FGF11, FGF12, FGF14, FGF2, FGF20, FGF5, FGF7, FGF8, FGF9, FGFBP1, FGFR1, FGFR1OP2, FGFR2, FGFR3, FGFR4, FGG, FGGY, FGL1, FH, FHAD1, FHDC1, FHIP1A, FHIP1B, FHIP2A,
FHIT, FHL2, FHL3, FHOD1, FHOD3, FIBCD1, FIBP, FICD, FIG4, FIGNL1, FILIP1, FILIP1L, FIMP1, FIP1L1, FIRRM, FIS1, FITM1, FITM2, FIZ1, FJX1, FKBP10, FKBP11, FKBP14, FKBP15, FKBP1A,
FKBP2, FKBP3, FKBP4, FKBP5, FKBP7, FKBP8, FKBP9, FKBPL, FKRP, FKSG49, FKSG59, FKTN, FLAD1, FLCN, FLI1, FLII, FLNA, FLNC, FLOT1, FLOT2, FLRT2, FLRT3, FLT3LG, FLVCR1, FLVCR2,
FLYWCH1, FLYWCH2, FMC1, FMN1, FMNL1, FMNL2, FMNL3, FMO4, FMO5, FN1, FN3KRP, FNBP1L, FNBP4, FNDC11, FNDC3A, FNDC3B, FNDC5, FNDC8, FNIP1, FNIP2, FNTA, FNTB, FOLR2, FOLR3, FOS,
FOSB, FOSL1, FOSL2, FOXA1, FOXA2, FOXA3, FOXB1, FOXC1, FOXD1, FOXD3, FOXG1, FOXJ1, FOXJ2, FOXJ3, FOXK1, FOXK2, FOXL1, FOXL2, FOXL2NB, FOXM1, FOXN2, FOXN3, FOXO1, FOXO3, FOXO4,
FOXP1, FOXP2, FOXP4, FOXQ1, FOXRED1, FOXRED2, FOXS1, FPGS, FPGT, FPR1, FPR2, FRA10AC1, FRAS1, FRAT1, FRAT2, FREM2, FRG1, FRK, FRMD1, FRMD3, FRMD4A, FRMD4B, FRMD5, FRMD6, FRMD8,
FRMPD2, FRRS1, FRS2, FRS3, FRYL, FRZB, FSAF1, FSBP, FSCN1, FSD1, FSD1L, FSIP1, FSIP2, FST, FSTL3, FSTL4, FTCD, FTCDNL1, FTH1, FTL, FTO, FTSJ1, FTSJ3, FUBP1, FUBP3,
FUCA1, FUCA2, FUNDC1, FUNDC2, FUOM, FUS, FUT2, FUT4, FUT5, FUT6, FUT7, FUT8, FUZ, FXR2, FXYD2, FXYD3, FXYD5, FYB1, FYCO1, FYN, FYRD1, FYTTD1, FZD1, FZD10, FZD2,
FZD3, FZD4, FZD5, FZD6, FZD7, FZD8, FZD9, FZR1, G0S2, G2E3, G3BP1, G3BP2, G6PC2, G6PC3, G6PD, GAA, GAB1, GAB2, GABARAP, GABARAPL1, GABARAPL2, GABBR1, GABBR2, GABPA, GABPB1,
GABPB2, GABRA2, GABRA6, GABRB2, GABRB3, GABRE, GABRP, GAD1, GADD45A, GADD45B, GADD45G, GADD45GIP1, GADL1, GAK, GAL3ST1, GAL3ST4, GALC, GALE, GALK1, GALK2, GALM, GALNS, GALNT1, GALNT10, GALNT11,
GALNT12, GALNT14, GALNT2, GALNT3, GALNT4, GALNT5, GALNT6, GALNT7, GALNT9, GALR3, GALT, GAN, GANAB, GANC, GAPDH, GAPVD1, GAR1, GAREM1, GAREM2, GARIN2, GARIN5A, GARNL3, GARRE1, GARS1, GART,
GAS2, GAS2L1, GAS2L3, GAS7, GATA2, GATA3, GATA4, GATA6, GATAD1, GATAD2A, GATAD2B, GATB, GATC, GATD3B, GATM, GBA1, GBA2, GBF1, GBP1, GBP2, GBP3, GBP4, GBP5, GBP6, GBX2,
GCA, GCAT, GCC1, GCC2, GCDH, GCFC2, GCH1, GCHFR, GCKR, GCLC, GCLM, GCM1, GCN1, GCNT1, GCNT2, GCNT3, GCSH, GDAP1, GDAP2, GDE1, GDF15, GDF5, GDF5-AS1, GDF9, GDI1,
GDI2, GDPD1, GDPD5, GDPGP1, GEMIN2, GEMIN4, GEMIN5, GEMIN6, GEMIN7, GEMIN8, GEN1, GET1, GET3, GET4, GFAP, GFER, GFI1, GFI1B, GFM1, GFM2, GFOD2, GFPT1, GFPT2, GFUS, GGA1,
GGA2, GGA3, GGACT, GGCT, GGCX, GGH, GGN, GGNBP2, GGPS1, GGT1, GGT7, GH1, GHDC, GHITM, GHR, GHRHR, GHRL, GID4, GID8, GIGYF2, GIMAP2, GIMAP5, GIMAP6, GIMAP8, GIMD1,
GIN1, GINM1, GINS1, GINS3, GINS4, GIPC1, GIPC2, GIPR, GIT1, GIT2, GJB1, GJB3, GJB4, GJB5, GJC1, GJC2, GJC3, GJD3, GK, GK5, GLA, GLB1L, GLB1L2, GLB1L3, GLCCI1,
GLCE, GLDC, GLE1, GLG1, GLI1, GLI2, GLIPR1, GLIPR1L1, GLIPR1L2, GLIS2, GLIS3, GLMP, GLO1, GLOD5, GLP1R, GLRA1, GLRA2, GLRX, GLRX2, GLRX3, GLRX5, GLS2, GLT8D1, GLT8D2, GLTP,
GLTPD2, GLUD1, GLUL, GLYATL1, GLYATL2, GLYATL3, GLYCTK, GLYR1, GM2A, GMCL1, GMDS, GMEB1, GMEB2, GMFB, GMFG, GMIP, GMNN, GMPPA, GMPPB, GMPR2, GMPS, GNA11, GNA12, GNA13, GNA14,
GNA15, GNAI1, GNAI2, GNAI3, GNAL, GNAQ, GNAS, GNAT2, GNB1, GNB1L, GNB2, GNB4, GNB5, GNE, GNG11, GNG2, GNG3, GNG4, GNG5, GNL1, GNL2, GNL3, GNL3L, GNMT, GNPAT,
GNPDA1, GNPDA2, GNPNAT1, GNPTAB, GNPTG, GNS, GOLGA1, GOLGA2, GOLGA3, GOLGA4, GOLGA5, GOLGA7, GOLGA7B, GOLGA8A, GOLGA8M, GOLGB1, GOLIM4, GOLM1, GOLM2, GOLPH3, GOLPH3L, GOLT1A, GOLT1B, GON4L, GON7,
GOPC, GORAB, GORASP1, GORASP2, GOSR1, GOSR2, GOT1, GOT2, GP2, GPA33, GPAA1, GPALPP1, GPANK1, GPAT3, GPAT4, GPATCH11, GPATCH2, GPATCH2L, GPATCH3, GPATCH4, GPATCH8, GPBAR1, GPBP1, GPBP1L1, GPC4,
GPC6, GPCPD1, GPD1L, GPD2, GPER1, GPHA2, GPHN, GPHRA, GPHRB, GPI, GPKOW, GPM6A, GPN1, GPN2, GPN3, GPNMB, GPR107, GPR108, GPR132, GPR137, GPR137B, GPR137C, GPR141, GPR146, GPR15,
GPR150, GPR152, GPR155, GPR156, GPR157, GPR158, GPR160, GPR161, GPR17, GPR176, GPR180, GPR183, GPR19, GPR21, GPR32, GPR35, GPR37, GPR37L1, GPR39, GPR6, GPR62, GPR63, GPR65, GPR68, GPR78,
GPR85, GPR87, GPRASP3, GPRC5A, GPRC5B, GPRC5C, GPRIN3, GPS1, GPS2, GPSM2, GPSM3, GPT2, GPX1, GPX2, GPX3, GPX4, GPX8, GRAMD1A, GRAMD1B, GRAMD1C, GRAMD2A, GRAMD2B, GRAMD4, GRAP2, GRB2,
GRB7, GREB1, GREB1L, GREM1, GRHL1, GRHL2, GRHL3, GRIA2, GRID2, GRIFIN, GRIK4, GRIN1, GRIN2A, GRINA, GRIPAP1, GRK2, GRK3, GRK4, GRK5, GRK6, GRM1, GRM2, GRM8, GRN, GRPEL1,
GRPEL2, GRPR, GRSF1, GRWD1, GRXCR2, GSAP, GSC, GSDMA, GSDMB, GSDMC, GSDMD, GSDME, GSE1, GSK3A, GSK3B, GSKIP, GSN, GSPT1, GSPT2, GSR, GSS, GSTA4, GSTCD, GSTK1, GSTM2,
GSTM3, GSTM4, GSTO1, GSTO2, GSTP1, GSTT4, GSTZ1, GSX1, GSX2, GTF2A1, GTF2A2, GTF2B, GTF2E1, GTF2E2, GTF2F1, GTF2F2, GTF2H1, GTF2H2C, GTF2H3, GTF2H4, GTF2H5, GTF2I, GTF2IRD1, GTF2IRD2B, GTF3A,
GTF3C1, GTF3C2, GTF3C3, GTF3C4, GTF3C5, GTF3C6, GTPBP1, GTPBP10, GTPBP2, GTPBP3, GTPBP4, GTPBP8, GTSE1, GTSF1L, GUCA2A, GUCD1, GUCY1A1, GUCY1B1, GUF1, GUK1, GULP1, GUSB, GVQW3, GXYLT1, GXYLT2,
GYG1, GYG2, GYS1, GZF1, H1-0, H1-1, H1-10, H1-2, H1-3, H1-4, H2AC11, H2AC12, H2AC14, H2AC18, H2AC20, H2AC21, H2AC4, H2AC6, H2AC7, H2AX, H2AZ1, H2AZ2, H2BC11, H2BC12, H2BC13,
H2BC14, H2BC15, H2BC17, H2BC18, H2BC21, H2BC3, H2BC4, H2BC5, H2BC9, H2BW1, H3-3A, H3-7, H3C1, H3C15, H4C1, H6PD, HAAO, HABP2, HACD1, HACD2, HACD3, HACE1, HACL1, HACL2, HADH,
HADHA, HADHB, HAGH, HAL, HAP1, HAPLN1, HAPLN3, HAPSTR1, HARBI1, HARS1, HARS2, HAS2, HAS3, HASPIN, HAT1, HAUS1, HAUS2, HAUS3, HAUS4, HAUS5, HAUS7, HAUS8, HAVCR1, HAVCR2, HAX1,
HBEGF, HBP1, HCAR1, HCAR3, HCCS, HCFC1, HCFC1R1, HCFC2, HCLS1, HDAC1, HDAC10, HDAC11, HDAC2, HDAC3, HDAC4, HDAC5, HDAC6, HDAC7, HDAC8, HDAC9, HDDC2, HDDC3, HDGF, HDGFL2, HDGFL3,
HDHD2, HDHD3, HDHD5, HDLBP, HDX, HEATR1, HEATR4, HEATR5B, HEATR6, HEBP1, HEBP2, HECTD1, HECTD2, HECTD3, HECTD4, HECW1, HEG1, HELB, HELLS, HELQ, HELZ, HELZ2, HEMK1, HEMK2, HENMT1,
HEPACAM2, HERC1, HERC3, HERC4, HERC5, HERC6, HERPUD1, HERPUD2, HES1, HES4, HES6, HES7, HEXA, HEXB, HEXD, HEXIM1, HEXIM2, HEY1, HEY2, HFE, HGD, HGFAC, HGH1, HGS, HGSNAT,
HHAT, HHATL, HHEX, HHIP, HHLA2, HIBADH, HIBCH, HIC1, HIC2, HID1, HIF1A, HIF1AN, HIGD2A, HIGD2B, HIKESHI, HINFP, HINT1, HINT2, HINT3, HIP1R, HIPK1, HIPK3, HIRA, HIRIP3, HIVEP1,
HIVEP3, HJURP, HJV, HK1, HK2, HKDC1, HLA-A, HLA-B, HLA-C, HLA-DMA, HLA-DMB, HLA-DOA, HLA-DPA1, HLA-DPB1, HLA-DRA, HLA-DRB1, HLA-DRB5, HLCS, HLF, HLTF, HM13, HMBOX1, HMBS, HMCES, HMCN1,
HMCN2, HMG20A, HMG20B, HMGA1, HMGA2, HMGB1, HMGB2, HMGCL, HMGCR, HMGCS1, HMGN1, HMGN2, HMGN4, HMGN5, HMGXB3, HMMR, HMOX1, HMOX2, HMSD, HNF1A, HNF1B, HNF4A, HNF4G, HNMT, HNRNPA0,
HNRNPA1, HNRNPA2B1, HNRNPA3, HNRNPAB, HNRNPC, HNRNPD, HNRNPDL, HNRNPF, HNRNPH1, HNRNPH2, HNRNPH3, HNRNPL, HNRNPLL, HNRNPR, HNRNPU, HNRNPUL1, HNRNPUL2, HNRNPUL2-BSCL2, HOATZ, HOGA1, HOMER1, HOMER2, HOMEZ, HOOK1, HOOK2,
HOOK3, HOPX, HOXA1, HOXA10, HOXA2, HOXA4, HOXA5, HOXA6, HOXA9, HOXB2, HOXB3, HOXB5, HOXB6, HOXB9, HOXC10, HOXC4, HOXC6, HOXC9, HOXD1, HOXD12, HOXD3, HP, HP1BP3, HPCAL1, HPD,
HPF1, HPGD, HPN, HPR, HPS1, HPS3, HPS4, HPS5, HPS6, HPSE, HPX, HR, HRAS, HRC, HRCT1, HRH1, HRH3, HRK, HROB, HS1BP3, HS2ST1, HS3ST1, HS3ST2, HS3ST3B1, HS3ST5,
HS6ST1, HS6ST2, HSBP1, HSBP1L1, HSCB, HSD11B1, HSD11B1L, HSD17B1, HSD17B10, HSD17B11, HSD17B12, HSD17B14, HSD17B2, HSD17B4, HSD17B6, HSD17B7, HSD3B7, HSDL2, HSF1, HSF2, HSF2BP, HSF4, HSH2D, HSP90AA1, HSP90AB1,
HSP90B1, HSPA12A, HSPA13, HSPA14, HSPA1A, HSPA1B, HSPA1L, HSPA2, HSPA4, HSPA4L, HSPA6, HSPA8, HSPA9, HSPB1, HSPB6, HSPB9, HSPBAP1, HSPBP1, HSPD1, HSPE1, HSPE1-MOB4, HSPG2, HSPH1, HTATIP2, HTATSF1,
HTD2, HTR1A, HTR3A, HTR3E, HTR4, HTR5A, HTR7, HTRA2, HTT, HUS1, HUWE1, HVCN1, HYAL2, HYAL3, HYAL4, HYCC1, HYCC2, HYI, HYLS1, HYOU1, HYPK, IAH1, IARS1, IARS2, IBA57,
IBTK, ICA1L, ICAM1, ICAM2, ICAM3, ICE1, ICE2, ICMT, ID1, ID2, ID3, IDE, IDH1, IDH2, IDH3A, IDH3B, IDH3G, IDI1, IDNK, IDO1, IDS, IDUA, IER2, IER3, IER3IP1,
IER5, IER5L, IFFO1, IFFO2, IFI16, IFI27, IFI27L1, IFI27L2, IFI35, IFI44, IFI44L, IFIH1, IFIT1, IFIT2, IFIT3, IFIT5, IFITM1, IFITM2, IFITM3, IFNAR1, IFNB1, IFNGR1, IFNLR1, IFRD1, IFT122,
IFT140, IFT172, IFT20, IFT22, IFT25, IFT27, IFT38, IFT43, IFT46, IFT52, IFT56, IFT57, IFT70A, IFT70B, IFT74, IFT80, IFT81, IFTAP, IGBP1, IGDCC3, IGDCC4, IGF1R, IGF2, IGF2BP1, IGF2BP2,
IGF2BP3, IGF2R, IGFBP1, IGFBP3, IGFBP4, IGFBP6, IGFBP7, IGFBPL1, IGFL2, IGFL4, IGFLR1, IGHMBP2, IGHV1-24, IGHV3-64, IGHV3-74, IGKC, IGKV2-30, IGLV1-51, IGLV3-19, IGLV3-21, IGLV6-57, IGSF10, IGSF11, IGSF22, IGSF23,
IGSF3, IGSF8, IGSF9B, IK, IKBIP, IKBKB, IKBKE, IKBKG, IKZF2, IKZF3, IKZF4, IKZF5, IL10, IL10RA, IL10RB, IL11RA, IL12B, IL12RB1, IL13RA1, IL15, IL17B, IL17C, IL17RA, IL17RB, IL17RC,
IL17RD, IL18, IL18R1, IL18RAP, IL19, IL1B, IL1R1, IL1R2, IL1RAP, IL1RAPL2, IL2, IL20, IL22RA1, IL23A, IL23R, IL24, IL31RA, IL32, IL33R, IL34, IL36R, IL36RN, IL3RA, IL40, IL4I1,
IL4R, IL5, IL5RA, IL6, IL6R, IL6ST, IL7, IL7R, IL9, ILDR1, ILDR2, ILF2, ILF3, ILK, ILRUN, IMMP1L, IMMP2L, IMMT, IMP3, IMP4, IMPA1, IMPDH1, IMPDH2, INAFM1, INAFM2,
INAVA, INCA1, INCENP, INF2, ING1, ING3, ING4, ING5, INHA, INHBE, INIP, INKA1, INKA2, INO80, INO80B, INO80B-WBP1, INO80C, INO80D, INO80E, INPP1, INPP4A, INPP4B, INPP5A, INPP5B, INPP5D,
INPP5F, INPP5K, INPPL1, INSIG1, INSIG2, INSM2, INSR, INSRR, INSYN2B, INTS1, INTS10, INTS11, INTS12, INTS13, INTS14, INTS15, INTS2, INTS3, INTS4, INTS5, INTS6, INTS6L, INTS7, INTS8, INTS9,
INTU, INVS, IP6K1, IP6K2, IPCEF1, IPMK, IPO11, IPO13, IPO4, IPO7, IPO8, IPPK, IQANK1, IQCB1, IQCE, IQCH, IQCK, IQCN, IQGAP1, IQGAP2, IQGAP3, IQSEC1, IQSEC2, IQUB, IRAG1,
IRAG2, IRAK1, IRAK1BP1, IRAK2, IRAK4, IREB2, IRF1, IRF2, IRF2BP1, IRF2BP2, IRF2BPL, IRF3, IRF6, IRF7, IRF9, IRGQ, IRS1, IRX3, IRX5, ISCA2, ISCU, ISG15, ISG20, ISG20L2, ISL1,
ISL2, ISLR, ISLR2, ISM1, ISM2, ISOC2, IST1, ISX, ISY1, ISYNA1, ITCH, ITFG1, ITFG2, ITGA1, ITGA10, ITGA2, ITGA2B, ITGA3, ITGA5, ITGA6, ITGA7, ITGAE, ITGAL, ITGAV, ITGAX,
ITGB1, ITGB1BP1, ITGB2, ITGB3, ITGB3BP, ITGB4, ITGB5, ITGB6, ITGB7, ITGB8, ITGBL1, ITIH1, ITIH2, ITIH3, ITIH4, ITIH5, ITK, ITLN2, ITM2B, ITPA, ITPK1, ITPKA, ITPKB, ITPKC, ITPR1,
ITPR2, ITPR3, ITPRID2, ITPRIP, ITPRIPL2, ITSN1, ITSN2, IVD, IVL, IVNS1ABP, IWS1, IZUMO1, IZUMO4, JADE1, JADE2, JADE3, JAG1, JAGN1, JAK1, JAK2, JAK3, JAKMIP1, JAM2, JAML, JARID2,
JDP2, JKAMP, JMJD1C, JMJD4, JMJD6, JMJD8, JMY, JOSD1, JOSD2, JPH2, JPT1, JPT2, JRK, JRKL, JSRP1, JTB, JUN, JUNB, JUND, JUP, KAAG1, KALRN, KANK1, KANK2, KANSL1,
KANSL1L, KANSL2, KANSL3, KANTR, KARS1, KAT14, KAT2A, KAT2B, KAT5, KAT6A, KAT6B, KAT7, KAT8, KATNA1, KATNAL2, KATNB1, KATNBL1, KATNIP, KAZALD1, KBTBD2, KBTBD3, KBTBD4, KBTBD6, KBTBD7, KBTBD8,
KCMF1, KCNAB1, KCNAB2, KCNAB3, KCNB1, KCNC1, KCNC3, KCNC4, KCND1, KCND2, KCNE2, KCNE3, KCNF1, KCNH1, KCNH6, KCNH7, KCNH8, KCNIP2, KCNIP3, KCNIP4, KCNJ10, KCNJ11, KCNJ16, KCNJ2, KCNJ3,
KCNJ4, KCNJ5-AS1, KCNK1, KCNK12, KCNK5, KCNK6, KCNMB3, KCNN3, KCNN4, KCNQ2, KCNQ4, KCNS1, KCNS2, KCNS3, KCNT1, KCNT2, KCP, KCTD1, KCTD10, KCTD11, KCTD13, KCTD14, KCTD15, KCTD16, KCTD18,
KCTD19, KCTD2, KCTD20, KCTD21, KCTD3, KCTD5, KCTD6, KCTD7, KCTD8, KCTD9, KDELR1, KDELR2, KDELR3, KDF1, KDM1A, KDM1B, KDM2A, KDM2B, KDM3A, KDM3B, KDM4A, KDM4B, KDM4C, KDM4D, KDM5A,
KDM5B, KDM5C, KDM6A, KDM6B, KDM7A, KDM8, KDSR, KEAP1, KGD4, KHDC1, KHDC4, KHDRBS1, KHDRBS3, KHK, KHNYN, KHSRP, KIAA0040, KIAA0232, KIAA0319, KIAA0319L, KIAA0513, KIAA0586, KIAA0753, KIAA0825, KIAA0930,
KIAA1143, KIAA1191, KIAA1217, KIAA1328, KIAA1549, KIAA1586, KIAA1614, KIAA1671, KIAA1958, KIAA2013, KICS2, KIF11, KIF12, KIF13A, KIF13B, KIF14, KIF15, KIF16B, KIF18B, KIF1A, KIF1B, KIF1C, KIF20A, KIF20B, KIF21A,
KIF22, KIF23, KIF25, KIF26B, KIF27, KIF2A, KIF2C, KIF3A, KIF3B, KIF4A, KIF5B, KIF6, KIF9, KIFAP3, KIFBP, KIFC1, KIFC3, KIN, KIRREL1, KIRREL3, KIZ, KLB, KLC1, KLC2, KLC3,
KLF10, KLF11, KLF13, KLF16, KLF4, KLF5, KLF6, KLF7, KLHDC1, KLHDC10, KLHDC2, KLHDC3, KLHDC4, KLHDC7A, KLHDC9, KLHL10, KLHL11, KLHL12, KLHL18, KLHL2, KLHL20, KLHL21, KLHL22, KLHL23, KLHL24,
KLHL25, KLHL26, KLHL27, KLHL28, KLHL29, KLHL3, KLHL30, KLHL32, KLHL34, KLHL35, KLHL4, KLHL41, KLHL5, KLHL6, KLHL7, KLHL8, KLHL9, KLK10, KLK6, KLK8, KLKB1, KLLN, KLRD1, KLRG1, KMO,
KMT2A, KMT2B, KMT2C, KMT2D, KMT2E, KMT5A, KMT5B, KMT5C, KNDC1, KNG1, KNL1, KNOP1, KNSTRN, KNTC1, KPNA1, KPNA2, KPNA3, KPNA4, KPNA5, KPNA6, KPNA7, KPNB1, KPTN, KRABD2, KRABD3,
KRABD4, KRABD5, KRAS, KRCC1, KRI1, KRIT1, KRR1, KRT10, KRT10-AS1, KRT13, KRT15, KRT16, KRT17, KRT18, KRT19, KRT23, KRT36, KRT4, KRT40, KRT5, KRT6B, KRT7, KRT75, KRT78, KRT79,
KRT8, KRT80, KRT86, KRTAP2-3, KRTAP2-4, KRTAP21-2, KRTAP3-1, KRTAP4-1, KRTAP4-11, KRTAP4-2, KRTAP4-3, KRTAP4-4, KRTAP4-7, KRTAP4-8, KRTAP4-9, KRTAP5-4, KRTAP5-5, KRTAP5-6, KRTAP5-7, KRTAP9-6, KRTCAP2, KRTDAP, KSR1, KSR2, KTI12,
KTN1, KXD1, KY, KYAT1, KYAT3, KYNU, L2HGDH, L3HYPDH, L3MBTL1, L3MBTL2, L3MBTL3, LACC1, LACTB, LACTB2, LAD1, LAMA2, LAMA3, LAMA4, LAMA5, LAMB1, LAMB2, LAMB3, LAMB4, LAMC1, LAMC2,
LAMP1, LAMP2, LAMP3, LAMTOR1, LAMTOR2, LAMTOR3, LAMTOR4, LAMTOR5, LANCL1, LANCL2, LAP3, LAPTM4A, LAPTM4B, LAPTM5, LARGE1, LARP1, LARP1B, LARP4, LARP4B, LARP7, LARS1, LARS2, LAS1L, LASP1, LASP1NB,
LAT, LATS1, LATS2, LAX1, LAYN, LBH, LBHD1, LBR, LBX2, LCA5L, LCE3E, LCK, LCLAT1, LCMT1, LCMT2, LCN15, LCN2, LCN8, LCOR, LCORL, LCP1, LCP2, LCTL, LDAF1, LDAH,
LDB1, LDHA, LDHD, LDLR, LDLRAD2, LDLRAD4, LDLRAP1, LEAP2, LEF1, LEKR1, LEMD1, LEMD2, LEMD3, LENG1, LENG8, LEO1, LEPR, LEPROT, LEPROTL1, LETM1, LETM2, LETMD1, LFNG, LGALS1, LGALS3,
LGALS3BP, LGALS8, LGALS9, LGALS9B, LGALS9C, LGALSL, LGI4, LGMN, LGR4, LGR5, LHB, LHFPL1, LHFPL2, LHFPL4, LHFPL5, LHFPL7, LHPP, LHX1, LHX3, LHX4, LHX6, LHX9, LIAS, LIF, LIFR,
LIG1, LIG4, LIMA1, LIMCH1, LIMD1, LIMD2, LIME1, LIMK1, LIMK2, LIMS1, LIMS2, LIN37, LIN52, LIN54, LIN7C, LIN9, LINC02694, LINC02898, LINC02961, LINC03040, LINC03042, LINC03043, LINS1, LIPA, LIPC,
LIPE, LIPG, LIPH, LIPT1, LIPT2, LITAF, LITAFD, LIX1, LIX1L, LLGL2, LLPH, LMAN1, LMAN1L, LMAN2, LMBR1, LMBR1L, LMBRD2, LMCD1, LMF1, LMF2, LMLN, LMNA, LMNB1, LMNB2, LMNTD1,
LMNTD2, LMO1, LMO2, LMO3, LMO4, LMO7, LMO7DN, LMOD1, LMTK3, LNP1, LNPEP, LNPK, LNX1, LNX2, LOC100505841, LOC102723971, LOC102724159, LOC102724560, LOC440313, LOC441493, LOC730098, LONP1, LONP2, LONRF1, LONRF2,
LONRF3, LOX, LOXHD1, LOXL1, LOXL2, LOXL3, LOXL4, LPAR1, LPAR5, LPAR6, LPCAT3, LPCAT4, LPGAT1, LPIN1, LPIN2, LPIN3, LPP, LPXN, LRAT, LRATD2, LRBA, LRCH1, LRCH3, LRCH4, LRFN2,
LRFN4, LRG1, LRGUK, LRIF1, LRIG1, LRIG2, LRIG3, LRMDA, LRP1, LRP10, LRP12, LRP1B, LRP2, LRP2BP, LRP3, LRP4, LRP5, LRP6, LRPAP1, LRPPRC, LRR1, LRRC1, LRRC10B, LRRC14, LRRC15,
LRRC17, LRRC20, LRRC23, LRRC27, LRRC28, LRRC31, LRRC36, LRRC37A3, LRRC37B, LRRC3C, LRRC40, LRRC41, LRRC42, LRRC45, LRRC46, LRRC47, LRRC49, LRRC4C, LRRC56, LRRC57, LRRC58, LRRC59, LRRC61, LRRC7, LRRC70,
LRRC71, LRRC75B, LRRC8A, LRRC8B, LRRC8C, LRRC8D, LRRC8E, LRRCC1, LRRFIP1, LRRFIP2, LRRIQ1, LRRIQ3, LRRK2, LRRN1, LRRN4, LRSAM1, LRTOMT, LRWD1, LSAMP, LSG1, LSM1, LSM10, LSM11, LSM12, LSM14A,
LSM14B, LSM2, LSM4, LSM5, LSM6, LSM8, LSP1, LSR, LTA4H, LTAP1, LTB4R, LTB4R2, LTBP1, LTBP2, LTBP3, LTBP4, LTBR, LTC4S, LTK, LTN1, LTO1, LTV1, LUC7L, LUC7L2, LUC7L3,
LURAP1L, LUZP1, LXN, LY6E, LY6G5C, LY6K, LY75, LY96, LYAR, LYN, LYNX1, LYPD1, LYPD5, LYPD6, LYPD6B, LYPLA1, LYPLA2, LYPLAL1, LYRM1, LYRM2, LYRM4, LYRM7, LYRM9, LYSET, LYSMD1,
LYSMD3, LYSMD4, LYST, LYVE1, LYZ, LZIC, LZTR1, LZTS2, LZTS3, M6PR, MAB21L3, MAB21L4, MACC1, MACF1, MACIR, MACO1, MACROD1, MACROD2, MACROH2A1, MAD1L1, MAD2L1, MAD2L1BP, MAD2L2, MADCAM1, MADD,
MAEA, MAF, MAF1, MAFA, MAFB, MAFF, MAFG, MAFK, MAG, MAGEB5, MAGED1, MAGED2, MAGEF1, MAGEH1, MAGI1, MAGI2, MAGI3, MAGIX, MAGOH, MAGOHB, MAIP1, MAK, MAK16, MAL2, MALL,
MALRD1, MALSU1, MALT1, MAMDC2, MAML1, MAML2, MAML3, MAMLD1, MAMSTR, MAN1A1, MAN1A2, MAN1B1, MAN1C1, MAN2A1, MAN2A2, MAN2B1, MAN2B2, MAN2C1, MANBA, MANBAL, MANEA, MANEAL, MANSC1, MANSC4, MAP1A,
MAP1B, MAP1LC3A, MAP1LC3B, MAP1LC3C, MAP1S, MAP2, MAP2K1, MAP2K2, MAP2K3, MAP2K4, MAP2K5, MAP2K6, MAP2K7, MAP3K1, MAP3K10, MAP3K11, MAP3K12, MAP3K13, MAP3K14, MAP3K19, MAP3K2, MAP3K20, MAP3K3, MAP3K4, MAP3K5,
MAP3K6, MAP3K7, MAP3K7CL, MAP3K8, MAP3K9, MAP4, MAP4K1, MAP4K2, MAP4K3, MAP4K4, MAP4K5, MAP6D1, MAP7, MAP7D1, MAP7D2, MAP7D3, MAP9, MAPDA, MAPK1, MAPK10, MAPK11, MAPK12, MAPK13, MAPK14, MAPK1IP1L,
MAPK6, MAPK7, MAPK8, MAPK8IP1, MAPK8IP2, MAPK8IP3, MAPK9, MAPKAP1, MAPKAPK3, MAPKAPK5, MAPKBP1, MAPRE2, MAPRE3, MAPT, MARCHF10, MARCHF2, MARCHF3, MARCHF4, MARCHF5, MARCHF6, MARCHF7, MARCHF8, MARCHF9, MARCKS, MARCKSL1,
MARF1, MARK1, MARK2, MARK3, MARK4, MARS1, MARS2, MARVELD1, MARVELD2, MARVELD3, MASP1, MASP2, MAST1, MAST2, MAST4, MASTL, MAT1A, MAT2A, MAT2B, MATCAP1, MATCAP2, MATK, MATN1, MATN2, MATN3,
MATR3, MAU2, MAVS, MAZ, MB, MBD1, MBD2, MBD3, MBD3L1, MBD4, MBD5, MBD6, MBIP, MBL2, MBLAC1, MBLAC2, MBNL1, MBNL2, MBNL3, MBOAT1, MBOAT2, MBOAT4, MBOAT7, MBP, MBTD1,
MBTPS1, MBTPS2, MC1R, MC3R, MC4R, MC5R, MCAM, MCAT, MCC, MCCC1, MCCC2, MCEE, MCEMP1, MCF2L, MCF2L2, MCFD2, MCIDAS, MCL1, MCM10, MCM2, MCM3, MCM3AP, MCM4, MCM5, MCM6,
MCM7, MCM8, MCM9, MCMBP, MCMDC2, MCOLN2, MCPH1, MCRIP1, MCRIP2, MCRS1, MCTP1, MCTP2, MCTS1, MCU, MDC1, MDFI, MDFIC, MDGA1, MDH1, MDH1B, MDH2, MDK, MDM2, MDM4, MDN1,
MDP1, ME1, ME2, ME3, MEA1, MEAF6, MEAK7, MECOM, MECR, MED1, MED10, MED11, MED12, MED12L, MED13, MED13L, MED14, MED15, MED17, MED18, MED19, MED20, MED21, MED22, MED23,
MED24, MED25, MED26, MED27, MED28, MED29, MED30, MED31, MED4, MED7, MED8, MEF2A, MEF2B, MEF2C, MEF2D, MEGF6, MEGF8, MEGF9, MEI1, MEIG1, MEIOB, MEIS1, MEIS2, MELTF, MEMO1,
MEN1, MEP1A, MEPCE, MERTK, MESD, MESP1, MEST, MET, METAP1, METAP1D, METAP2, METRN, METRNL, METTL1, METTL13, METTL14, METTL15, METTL16, METTL17, METTL18, METTL21A, METTL22, METTL23, METTL25, METTL25B,
METTL26, METTL27, METTL2A, METTL2B, METTL3, METTL4, METTL5, METTL6, METTL8, METTL9, MEX3A, MEX3C, MEX3D, MFAP1, MFAP3, MFAP3L, MFF, MFGE8, MFHAS1, MFN1, MFN2, MFNG, MFRP, MFSD1, MFSD11,
MFSD12, MFSD2A, MFSD2B, MFSD6, MFSD8, MGA, MGAM, MGAT1, MGAT2, MGAT3, MGAT4A, MGAT4B, MGAT5, MGAT5B, MGLL, MGME1, MGMT, MGP, MGRN1, MGST1, MGST2, MGST3, MIA2, MIA3, MIB1,
MIB2, MICAL2, MICALL1, MICB, MICOS10, MICOS10-NBL1, MICOS13, MICU1, MICU2, MICU3, MID1, MID1IP1, MID2, MIDEAS, MIDN, MIEF1, MIEF2, MIEN1, MIER1, MIER2, MIER3, MIF, MIF4GD, MIGA1, MIGA2,
MIIP, MILR1, MIMS1, MIMS2, MINDY1, MINDY2, MINDY3, MINDY4, MINPP1, MIOS, MIP, MIPEP, MIPOL1, MIR1915HG, MIS12, MIS18A, MIS18BP1, MISFA, MISO1, MISP, MISP3, MITD1, MITF, MIX23, MKI67,
MKKS, MKLN1, MKNK1, MKNK2, MKRN1, MKRN2, MKRN2OS, MKRN3, MKS1, MLEC, MLF1, MLF2, MLH1, MLH3, MLIP, MLKL, MLLT1, MLLT10, MLLT11, MLLT3, MLLT6, MLPH, MLX, MLXIPL, MMAA,
MMACHC, MMADHC, MMD, MME, MMEL1, MMGT1, MMP10, MMP11, MMP13, MMP14, MMP15, MMP16, MMP19, MMP23B, MMP24, MMP24OS, MMP7, MMP8, MMP9, MMRN1, MMRN2, MMS19, MMS22L, MMUT, MN1,
MNAT1, MND1, MNMIP1, MNS1, MNT, MNX1, MOAP1, MOB1A, MOB1B, MOB3A, MOB3B, MOB3C, MOB4, MOCOS, MOCS1, MOCS2, MOCS3, MOGAT2, MOGAT3, MOK, MON1A, MON1B, MON2, MORC2, MORC3,
MORF4L1, MORF4L2, MORN1, MORN2, MORN3, MOSMO, MOSPD1, MOSPD2, MOSPD3, MOV10, MOV10L1, MPC2, MPDU1, MPDZ, MPG, MPHOSPH10, MPHOSPH6, MPHOSPH8, MPHOSPH9, MPI, MPIG6B, MPND, MPP1, MPP2, MPP3,
MPPE1, MPPED2, MPRIP, MPST, MPV17, MPZ, MPZL1, MPZL2, MPZL3, MR1, MRE11, MRFAP1, MRFAP1L1, MRGBP, MRI1, MRM1, MRM2, MRNIP, MRO, MROH1, MROH6, MROH8, MRPL1, MRPL10, MRPL12,
MRPL13, MRPL14, MRPL15, MRPL16, MRPL17, MRPL18, MRPL19, MRPL2, MRPL20, MRPL21, MRPL22, MRPL24, MRPL27, MRPL28, MRPL3, MRPL30, MRPL32, MRPL33, MRPL34, MRPL35, MRPL36, MRPL37, MRPL38, MRPL39, MRPL40,
MRPL41, MRPL42, MRPL43, MRPL44, MRPL45, MRPL46, MRPL47, MRPL48, MRPL49, MRPL50, MRPL51, MRPL52, MRPL53, MRPL54, MRPL55, MRPL57, MRPL58, MRPL9, MRPS10, MRPS11, MRPS12, MRPS14, MRPS15, MRPS16, MRPS17
